GO term: galactosylxylosylprotein 3-beta-galactosyltransferase activity
Species: Gallus gallus
Database: Gene Ontology annotations
Description: Catalysis of the reaction: 4-beta-D-galactosyl-O-beta-D-xylosylprotein + UDP-galactose = 3-beta-D-galactosyl-4-beta-D-galactosyl-O-beta-D-xylosylprotein + UDP.
Identifier: GO:0047220
Parent terms: is a UDP-galactosyltransferase activity; is a catalytic activity, acting on a glycoprotein
Aspect: molecular function
Evidence codes: IBA biological aspect of ancestor; IEA electronic annotation

Genes annotated directly (1):
- B3GALT6 (beta-1,3-galactosyltransferase 6): enables, IEA; IBA
